Gene set: Eye-retinal Blood Vessel Endothelial Cell
Species: Homo sapiens
Database: Enrichr library Tabula Sapiens
Set type: marker genes of a cell type
Resource: https://tabula-sapiens-portal.ds.czbiohub.org/

Genes (100):
- ACKR1 (atypical chemokine receptor 1 (Duffy blood group))
- ACTG1 (actin gamma 1)
- ADIRF (adipogenesis regulatory factor)
- B2M (beta-2-microglobulin)
- CD74 (CD74 molecule)
- CLU (clusterin)
- EEF1A1 (eukaryotic translation elongation factor 1 alpha 1)
- EIF1 (eukaryotic translation initiation factor 1)
- FAU (FAU ubiquitin like and ribosomal protein S30 fusion)
- FOS (Fos proto-oncogene, AP-1 transcription factor subunit)
- GSN (gelsolin)
- HLA-B (major histocompatibility complex, class I, B)
- HLA-E (major histocompatibility complex, class I, E)
- HSP90AA1 (heat shock protein 90 alpha family class A member 1)
- HSP90AB1 (heat shock protein 90 alpha family class B member 1)
- IFITM3 (interferon induced transmembrane protein 3)
- IGFBP7 (insulin like growth factor binding protein 7)
- ITM2B (integral membrane protein 2B)
- JUN (Jun proto-oncogene, AP-1 transcription factor subunit)
- MT-ATP6 (mitochondrially encoded ATP synthase 6)
- MT-CO1 (mitochondrially encoded cytochrome c oxidase I)
- MT-CO2 (mitochondrially encoded cytochrome c oxidase II)
- MT-CO3 (mitochondrially encoded cytochrome c oxidase III)
- MT-CYB (mitochondrially encoded cytochrome b)
- MT-ND1 (mitochondrially encoded NADH dehydrogenase 1)
- MT-ND2 (mitochondrially encoded NADH dehydrogenase 2)
- MT-ND3 (mitochondrially encoded NADH dehydrogenase 3)
- MT-ND4 (mitochondrially encoded NADH dehydrogenase 4)
- MT-ND5 (mitochondrially encoded NADH dehydrogenase 5)
- NACA (nascent polypeptide associated complex subunit alpha)
- NFKBIA (NFKB inhibitor alpha)
- PTMA (prothymosin alpha)
- RACK1 (receptor for activated C kinase 1)
- RPL10A (ribosomal protein L10a)
- RPL11 (ribosomal protein L11)
- RPL12 (ribosomal protein L12)
- RPL13A (ribosomal protein L13a)
- RPL15 (ribosomal protein L15)
- RPL18 (ribosomal protein L18)
- RPL18A (ribosomal protein L18a)
- RPL19 (ribosomal protein L19)
- RPL21 (ribosomal protein L21)
- RPL26 (ribosomal protein L26)
- RPL27A (ribosomal protein L27a)
- RPL28 (ribosomal protein L28)
- RPL29 (ribosomal protein L29)
- RPL3 (ribosomal protein L3)
- RPL30 (ribosomal protein L30)
- RPL32 (ribosomal protein L32)
- RPL34 (ribosomal protein L34)
- RPL35 (ribosomal protein L35)
- RPL35A (ribosomal protein L35a)
- RPL36 (ribosomal protein L36)
- RPL37 (ribosomal protein L37)
- RPL37A (ribosomal protein L37a)
- RPL39 (ribosomal protein L39)
- RPL41 (ribosomal protein L41)
- RPL5 (ribosomal protein L5)
- RPL6 (ribosomal protein L6)
- RPL7A (ribosomal protein L7a)
- RPL8 (ribosomal protein L8)
- RPL9 (ribosomal protein L9)
- RPLP1 (ribosomal protein lateral stalk subunit P1)
- RPLP2 (ribosomal protein lateral stalk subunit P2)
- RPS11 (ribosomal protein S11)
- RPS13 (ribosomal protein S13)
- RPS14 (ribosomal protein S14)
- RPS15 (ribosomal protein S15)
- RPS15A (ribosomal protein S15a)
- RPS16 (ribosomal protein S16)
- RPS18 (ribosomal protein S18)
- RPS19 (ribosomal protein S19)
- RPS2 (ribosomal protein S2)
- RPS21 (ribosomal protein S21)
- RPS23 (ribosomal protein S23)
- RPS24 (ribosomal protein S24)
- RPS27 (ribosomal protein S27)
- RPS27A (ribosomal protein S27a)
- RPS28 (ribosomal protein S28)
- RPS29 (ribosomal protein S29)
- RPS3 (ribosomal protein S3)
- RPS3A (ribosomal protein S3A)
- RPS4X (ribosomal protein S4 X-linked)
- RPS6 (ribosomal protein S6)
- RPS7 (ribosomal protein S7)
- RPS8 (ribosomal protein S8)
- RPS9 (ribosomal protein S9)
- S100A6 (S100 calcium binding protein A6)
- SELE (selectin E)
- SPARCL1 (SPARC like 1)
- SPRY1 (sprouty RTK signaling antagonist 1)
- STC1 (stanniocalcin 1)
- TM4SF1 (transmembrane 4 L six family member 1)
- TMSB10 (thymosin beta 10)
- TMSB4X (thymosin beta 4 X-linked)
- TPT1 (tumor protein, translationally-controlled 1)
- TXNIP (thioredoxin interacting protein)
- VIM (vimentin)
- VWF (von Willebrand factor)
- ZFP36 (ZFP36 zinc finger CCCH-type)
